Relations of Homo sapiens RNY4 in curated interaction databases, through Pathway Commons

RNY4 interacts with CALR (BioGRID) [PMID 8666824].